Transcription factor: ZNF8 (zinc finger protein 8)
Species: Homo sapiens
Database: TFLink, small- and large-scale evidence

Targets (880):
GALT SERTAD3 SIGMAR1 RARS2 ALG10 SNAP91 ESF1 KAZALD1 RNF224 DTWD1 RAI1 ABCF2 CSRP1 RFTN1 COX7A2 PUS7L DYNLL1 MORF4L1 NRP1 SLC35A3 DHFR2 ELAC1 STAT1 RXYLT1 SYP
LPCAT2 MCM3AP GAPVD1 NFIA ABCB8 NFIC TBK1 WDR36 TYW1 COL21A1 CDADC1 HEBP2 CCDC178 C19orf12 SUPT5H COMMD4 ZNF791 ALDH3A2 ETFA TGS1 PLCE1 BSDC1 GGPS1 NR2F1 AGAP5
ANXA2R EFCAB7 CCDC85B WDR11 SNRPE NME9 DUS1L SFSWAP CEP170 ARID1A FAS UBE2N TDP2 ZNF175 CDC42SE1 CEP72 USP30 UROS PREX2 TAOK3 ATAD3A RPS6KB1 ANKEF1 ROR2 TIMM17B
IDS DNAAF19 AARSD1 POLR3G NSA2 TTI2 AP4B1 SLC24A1 ZNF106 CATSPERT BCS1L MED18 DERL2 NPAT HMGA2 PRMT5 TBCE NMRAL1 CNBD2 ZNF396 IL2RB PPP2R2A TAFA2 BEND2 MAP3K12
ATG5 DNAJC25 LPXN PIGG ZNF385A RTEL1 ANP32A DISC1 ZNF410 DYNLL2 APOBEC3C PPP6R1 BLOC1S6 DXO SKA3 EEF1D MIGA2 ERVK3-1 UBC BAZ2B METTL16 UBE3D KLHDC1 ENPP4 PGM1
RPL12 DYNC2I2 PEX3 ZNF585A MARS1 CSTF2T USP15 TVP23B RNF6 CCBE1 ZNF212 DZIP3 SEC23IP CRYM ZBTB7B MLEC KLHDC10 BRK1 TPR ARPC1A MTR MED23 ZNF223 YWHAQ CNTLN
LSM8 POLDIP3 SERTAD2 PRRC2B ARHGEF7 B4GALT7 NUF2 TTLL1 TMEM18 SSR3 ALDH7A1 RSRP1 KRAS ZNF398 BOLA1 PTPN2 SLX9 ZBTB35 MYO19 CAMLG CFAP298-TCP10L PSMA6 NME2 GBA1 C12orf76
CDKN2C TATDN2 CCNB3 HNRNPR CRBN RAB11A DENND2B HGS SCN1A WTAP ZC3H10 DTD1 PPP4R1 CFAP74 SYT4 HSPE1-MOB4 TBCB TGFB1 DCPH1 ESYT1 ENC1 KRABD3 SPOCD1 FBXO31 GRPEL1
RAD50 VPS51 COL4A5 COMMD10 DHPS GALE PTPN4 AP3S2 ZNF425 ACSL1 OPTN KBTBD3 NR3C1 NACA C11orf68 PPP1R15A PAK4 GFUS HSPD1 IGFBP6 PWWP2A ACOXL WIPI2 TRIP10 ARK2N
SCN8A PPP1R8 USPL1 ASPSCR1 ZNF221 MDP1 LRP3 RGS5 THAP12 MAPK14 GTF3C5 CDHR3 GPA33 EIF3F CCDC88A VPS26A ZNF575 PEX11G NPAS3 POMT2 URGCP PARK7 ZNF540 TAMM41 ZNF251
NLRP14 DUSP6 REEP4 HYAL3 PRSS27 ZNF585B TUBD1 PRCC TBX18 PPP6C NCAM1 ADAT2 ETS1 NAA80 CCDC14 YJU2B SKIC3 MATCAP2 SPESP1 MRPS18A TLCD5 BRD3OS SERPINB6 MRPL30 UFD1
DNASE1L1 DPP9 UBB POLDIP2 STING1 SSBP1 MDC1 KBTBD4 CAND1 DEUP1 ITGA7 RUFY1 SLC35E2B TMEM79 RESF1 TXNL4B TIMCC COPS7A ECHDC1 AK6 RRAS HIVEP3 PIEZO1 ACBD5 MTHFR
DCAF15 RC3H2 FIZ1 IGFLR1 HMGB1 GLYR1 WWP2 RPA2 CKAP2 ENTPD6 SREK1IP1 EIF1 RFXAP ZNF644 MVB12A TRAM2 ERLIN2 KLHL20 FMC1 APEX2 APBA3 POLR2I ARMC5 ITPR1 RTEL1-TNFRSF6B
ZNF565 IRAK4 NSUN4 MTMR4 FAM187A GNPDA1 NAPG DRAP1 STRA6 CEP164 SLC2A1 WDR70 MCM3 NDUFAF5 LAMTOR5 INTS4 COL4A1 EPS15 PLEKHA6 CWC27 NDUFS3 TMEM219 GON4L ZC3H11A HTR5A
FXYD3 KRI1 MTF2 AASDHPPT EXOC1 MRPL40 ZNF112 VMA12 ZFP1 CCDC90B DHX38 SNAP23 FBXO15 SAAL1 KNTC1 ERVFRD-1 CBX1 ZNF821 SMG7 GPR161 NOL12 TMBIM6 TM7SF3 CXXC1 ACOT13
CDC42EP3 IGF2BP2 ZNF490 EVI2B ZNF550 TMEM101 RMND1 PAIP2 EGLN2 KIF20B ZNHIT3 NSMCE1 PEX14 ABCD4 ZKSCAN3 BMP5 MAP1LC3B UQCC6 ZNF264 CAV2 ACTA2 TCF12 ADNP CEP126 ADSL
EPS8 APOBEC3D C2CD5 IQCH MYOM2 VPS33B TMEM147 VSTM4 OGT MRTFA ATPAF1 ZSCAN25 COPS2 CLIP1 SH2D5 EXOSC3 RSRC2 STRADA CCDC159 MITF ISLR2 ADGRL2 ABR IL5 TOR1AIP1
RINT1 APC2 RPL19 CORO1A NUDCD1 ADRA1A PTK2 POLR3B RPP40 NDUFV2 STX16-NPEPL1 TMTC2 APOO PML SSBP2 ZFP91 DCP1A GINS3 CTNND1 DDX55 ADAR TRPV2 UEVLD ZNF609 ZSCAN20
INTS14 RAD17 FILIP1 TRMT5 IQSEC2 CAV1 ARID4B TPGS1 COX4I1 DPY19L4 TCERG1 ABCD3 TAF9 KCTD5 MAD2L1BP CCDC194 ZNF524 TMC7 E2F7 PACSIN1 RIGI ZNF568 SMIM8 HDGF ZNF280D
USP3 VARS1 LONP2 PQBP1 CCDC180 SCAND1 MRPS35 MRPL57 SRSF3 NOPCHAP1 MAGOH GPI MNAT1 ZFP30 CSDE1 HLA-F EIF2D TMEM242 FBXL4 METAP2 SIRT7 TCF4 HIRA MBD1 KDSR
TFEB VRTN HSPBP1 CNNM2 LARS2 DPH1 DYRK4 LRSAM1 MARK4 GOT2 ZNF391 SS18 WNT2B ANK3 ZNF518A CDC45 TEX38 VDAC3 TBKBP1 CHD3 IPO4 TRAF7 ANKRD13C PAXBP1 CCNO
BOLA3 RHOC KIAA0513 MRPL58 TMEM54 YARS1 ZNF81 SH3BGRL2 BAZ2A ZNF582 MSRB2 ACTN4 TJP1 PAX9 NEMP2 PUS10 EP400P1 METTL5 USP31 MTA3 N4BP3 GLS2 SMG5 DIAPH1 CALCRL
MSL2 FAM227B MRPL54 GSTCD G6PC3 S100A2 TMEM9 EYA4 PRPF18 ORMDL1 MRPS18C MRPL21 ATG16L2 ANKRD46 KDM1A CACNG5 TOMM20 STAT6 KPNB1 PPM1K KCTD15 MAP2K5 ZNF25 NUDT17 EMC8
PLD1 ZSCAN9 RGN PAAF1 SEH1L SUGT1 RBPMS ITCH MBLAC2 OCEL1 SEC14L1 UTP3 DCLRE1A ST3GAL1 SCAMP1 ANO8 EIF5 RYK SCD SMARCA1 NARS2 ADIPOR2 CCDC107 YBEY RPL37
DHRS13 MRPS33 GOLGA1 LAS1L MKNK1 CWC25 NKAP SMG8 SLCO5A1 FRA10AC1 FAABTP MEMO1 SZRD1 CIMAP3 ZNF146 AURKAIP1 ITGB3BP HSPE1 SIN3B DMAP1 GPRC5C TRABD FOCAD GPR37 CDC42EP4
NME1 STARD3NL NRBF2 RPL27 ATP6V0A2 TGFBR3 MIS12 ODAD4 ZYG11A SMIM14 WHR1 AMOT NOC3L SCAPER ZNF829 EDC4 NXPH3 GTPBP3 TIMM44 FMR1 OLIG1 TMEM68 AKR1A1 NSUN3 GEMIN7
ACTR3B RABGAP1L H1-2 NUP58 RPL36A-HNRNPH2 MYBBP1A ZNF300 INTS12 DTL VARS2 RABEP2 C17orf75 ZNF566 LGALS13 SRCAP PHYH DDX41 FAF1 NDUFS7 MISFA CFAP298 CCR7 DCLRE1B CREBL2 ZNF214
KCNK1 NOAZFP PSPC1 SMIM26 CHST11 BRWD3 RPS14 CCDC117 LRRC14B CIZ1 LRRC71 RPS3A GABPB2 CIP2A PMS1 DUSP22 RTL8B HIKESHI CYP4X1 CLK3 DCDC2B GTF2H4 CFAP276 ZNF721 ZNF546
DNAJC25-GNG10 GCLC ZSCAN22 CDK5RAP1 EIF2B3 TBC1D19 MEAK7 CDK13 RGL2 MAZ ARSK C1orf162 ELOVL1 THAP10 BTK TPST2 SERTAD1 SMARCD2 C1orf35 FGF13 RPL21 DDX18 ZNF227 ATM CLCN6
BMPR1A CTSC HOMEZ DNAJB4 ANKRD54 FAM151B STMN3 PRPF3 TMEM259 ZBED6 PLEKHM3 CACNB3 SDAD1 GALK2 FRMD4B POLD2 ITPRIP SOD2 RHOBTB3 S100PBP ELAPOR1 ARID5B THTPA WIZ POFUT3
ARF3 SPRED1 ZNF491 RPL36A ZNF302 BCL2L2 GFM2 PSAP USP21 DPM3 ACP2 ASF1A FAH HEMGN STX16 IREB2 ZNF571 GPR108 CLIC4 TUBGCP3 CDK12 SLC35A1 LDAF1 H3-3A METTL3
EP300 KAT6A NHLRC2 NRSN2 BCCIP SF3A3 TOM1 ZNF461 TUBG2 DAXX GNAL SNAP47 BRD7 FKBP7 FAM20C MEGF10 BZW1 MAN2C1 HELQ COL4A6 TACO1 NAE1 EML2 EFTUD2 CTNS
SLC33A1 NPFFR1 TMEM167B EIF3D TIMM21 TASOR2 CBX5 UGDH PAFAH2 RGS14 MCMBP ICAM4 SPOP KIF2A ATG101 KLHL11 HACD3 GNB2 DAB1 IQCK ENPP3 MITD1 ZKSCAN4 TSFM JMJD1C
YBX3 UTS2B SNX1 PAQR4 PPT1 AAGAB LRRC49 RPL7L1 LRP1B CKAP4 ATXN2L ATRX CNN3 TMEM170A COA4 NR1H3 TSHZ2 RAI14 AARS2 TPD52L1 GATAD1 MRPS14 ZBTB11 RAF1 IL10RA
JMJD4 EVI5 COL4A2 MTIF2 RPL34 ITGA4 MMP16 ZNF607 ZNF404 CNIH3 NUDT19 RBMX2 GGACT NF1 ATP6AP1L VPS25 CLUL1 RPL38 TLE6 CITED2 SNRNP27 PEX13 SLC38A6 CCDC9 IGHMBP2
TAF15 BLOC1S1 ZNF234 PSMD9 MRPL44
